Set: Tonic - Clonic Seizures
Species: Homo sapiens
Database: Harmonizome dataset DisGeNET Gene-Disease Associations
Link: https://www.disgenet.org/browser/0/1/0/C0494475
Set type: disease
Association: gene-disease associations curated from genetic association studies
Measurement: genetic association by data aggregation from genome-wide association and other genetic association studies

Genes (287):
ABAT, ABCB1, ABCC2, ABCC8, ACACA, ACADM, ACAT1, ACHE, ACP1, ACSL4, ADCYAP1, ADGRV1, ADORA2A, ADRA1B, ADRA2B, AFG3L2, AGT, AGTR2, ALAD, ALDH5A1, ALDH7A1, ALG1, ALG13, ALPL, AP3D1,
APEX1, APOE, ARHGEF6, ARX, ATP1A2, ATP6AP2, ATP7A, BCHE, BDNF, BMS1, BUB1B, C9orf72, CACNA1A, CACNA1C, CACNA1D, CACNA1H, CASK, CAT, CCK, CCKBR, CDKL5, CERS1, CERT1, CHAT, CHD2,
CHMP2B, CHRM1, CHRNA3, CHRNA4, CHRNA5, CHRNA7, CHRNB4, CLASP1, CLCN4, CLN8, CLU, CNKSR2, CNNM2, CNR1, CNTN2, CPA6, CRH, CSTB, CUX2, CYP11A1, CYP1A2, CYP2D6, D2HGDH, DLG3, DMD,
DNM1, DRD1, DRD2, DRD3, EARS2, EFHC1, FA2H, FAAH, FGF12, FGF2, FOS, FOXG1, FRMPD4, FTSJ1, GABRA1, GABRA5, GABRB3, GABRD, GABRG2, GAD2, GAMT, GCK, GDI1, GHRL, GJA8,
GNAO1, GNB1, GNB3, GPAA1, GPHN, GPT2, GRIA2, GRIA3, GRIK1, GRIN2A, GRN, GYS1, HACE1, HCFC1, HCN1, HNRNPU, HTR1A, HTR1B, IDH2, IFNB1, IL1B, IL1RAPL1, IL6, IMPA1, INHA,
INS, IQSEC2, JRK, KCNA1, KCNA2, KCNC1, KCNJ10, KCNJ11, KCNMA1, KCNQ2, KCNQ3, KCTD7, LBR, LEP, LETM1, LGI1, MANBA, MAOA, MAPK10, MAPT, MECP2, MED12, MIB1, MID2, MLC1,
MMP9, MPDZ, MT-ATP6, MT-CO1, MT-CO2, MT-CO3, MT-CYB, MT-ND1, MT-ND2, MT-ND3, MT-ND4, MT-ND5, MT-ND6, MT3, MTHFS, MTOR, NEK1, NEUROD2, NGF, NGFR, NIPA1, NOS1, NOS2, NPL, NPY,
NR1H2, NR4A3, NRP2, OPRK1, OPRM1, OXT, PAK3, PAM, PCDH19, PDGFB, PDX1, PDYN, PGAP2, PGAP3, PHF24, PHGDH, PIGL, PIGM, PIGO, PIGP, PIGQ, PIGV, PIGW, PIGY, PLAGL1,
PLPPR1, PNKP, POLG, POMC, PPP3CA, PRKCD, PRPS1, PSAP, PSEN1, PSPH, PTCHD1, PTGS2, PVALB, RAB39B, RAI1, RBFOX1, REST, RORB, RPS19, RPS6KA3, SAMD12, SARDH, SCN1A, SCN1B, SCN2A,
SCN2B, SCN3B, SCN4B, SCN8A, SCN9A, SHANK3, SIGMAR1, SIK1, SLC12A5, SLC17A7, SLC1A1, SLC20A2, SLC25A19, SLC25A22, SLC2A1, SLC30A1, SLC6A1, SLC6A2, SLC8A1, SLC8A3, SLC9A7, SOD2, SP110, SQSTM1, SST,
SSTR2, ST20-MTHFS, ST3GAL5, STAT3, STEEP1, STX1B, STXBP1, SYN2, SYNJ1, SYP, TBC1D24, TBCD, TCF4, THOC2, TMEM106B, TNFSF14, TPP1, TRAPPC11, TREM2, TRH, TRIM8, TSC1, TSC2, TSPAN7, TUBA8,
TXN2, UBQLN1, UPF3B, USP27X, USP9X, VCP, VPS11, ZFP57, ZNF142, ZNF41, ZNF711, ZNF81
